Atypical femoral fracture
Homo sapiens, DisGeNET, all sources

UMLS: C4268744
Class: Pathologic Function

Score 0.1 to 0.3 (12):
GALNS PAH SPAST IL18R1 NTN1 LARP4B TMEM38B IGSF21 SNTN CNTN4 CLVS1 SLC9A4
